Organism: Homo sapiens
Source: miEAA, miRWalk GO mature

microRNAs (81):
- hsa-let-7a-5p
- hsa-miR-1-3p
- hsa-miR-103a-3p
- hsa-miR-106b-5p
- hsa-miR-1236-3p
- hsa-miR-124-3p
- hsa-miR-125b-5p
- hsa-miR-1260b
- hsa-miR-130b-3p
- hsa-miR-136-5p
- hsa-miR-143-3p
- hsa-miR-148a-3p
- hsa-miR-153-3p
- hsa-miR-155-5p
- hsa-miR-15a-5p
- hsa-miR-15b-5p
- hsa-miR-16-5p
- hsa-miR-17-5p
- hsa-miR-181a-5p
- hsa-miR-181b-5p
- hsa-miR-181c-5p
- hsa-miR-181d-5p
- hsa-miR-182-5p
- hsa-miR-183-5p
- hsa-miR-186-5p
- hsa-miR-18a-5p
- hsa-miR-190a-5p
- hsa-miR-192-5p
- hsa-miR-193b-3p
- hsa-miR-195-5p
- hsa-miR-196a-5p
- hsa-miR-196b-5p
- hsa-miR-197-3p
- hsa-miR-200a-3p
- hsa-miR-200b-3p
- hsa-miR-200c-3p
- hsa-miR-204-5p
- hsa-miR-20a-5p
- hsa-miR-21-5p
- hsa-miR-215-5p
- hsa-miR-218-5p
- hsa-miR-221-3p
- hsa-miR-222-3p
- hsa-miR-24-2-5p
- hsa-miR-24-3p
- hsa-miR-26b-5p
- hsa-miR-296-5p
- hsa-miR-29a-3p
- hsa-miR-29b-3p
- hsa-miR-29c-3p
- hsa-miR-324-5p
- hsa-miR-331-3p
- hsa-miR-335-5p
- hsa-miR-340-5p
- hsa-miR-34a-5p
- hsa-miR-34b-3p
- hsa-miR-34b-5p
- hsa-miR-34c-5p
- hsa-miR-365a-3p
- hsa-miR-375-3p
- hsa-miR-378a-3p
- hsa-miR-423-3p
- hsa-miR-429
- hsa-miR-449a
- hsa-miR-451a
- hsa-miR-615-3p
- hsa-miR-629-5p
- hsa-miR-630
- hsa-miR-633
- hsa-miR-7-5p
- hsa-miR-744-5p
- hsa-miR-765
- hsa-miR-766-3p
- hsa-miR-877-3p
- hsa-miR-877-5p
- hsa-miR-92a-3p
- hsa-miR-93-3p
- hsa-miR-93-5p
- hsa-miR-940
- hsa-miR-96-5p
- hsa-miR-98-5p

microRNA set: GO0045930 negative regulation of mitotic cell cycle
